# regulation of mitochondrial membrane permeability

Organism: Candida albicans SC5314
Source: Gene Ontology annotations
Aspect: biological process
Evidence codes: IBA biological aspect of ancestor

Any process that modulates the frequency, rate or extent of the passage or uptake of molecules by the mitochondrial membrane.

Genes annotated directly (1):
- PET9 (ADP/ATP carrier protein): involved in, IBA

Identifier: GO:0046902
Synonyms: regulation of transport across mitochondrial membrane
Parent terms: is a regulation of membrane permeability
